Relations of Homo sapiens DDX55 in curated interaction databases, through Pathway Commons

DDX55 interacts with ABT1 (BioGRID) [PMID 33961781]; ADARB1 (BioGRID) [PMID 32433965]; AGTRAP (IntAct/BioGRID) [PMID 25416956]; AKAP9 (BioGRID) [PMID 33961781]; AKR7L (BioGRID) [PMID 33961781]; ANOS1 (BioGRID) [PMID 33961781]; APOBEC3C (BioGRID) [PMID 33961781]; APP (BioGRID) [PMID 21244100, 21832049]; ATG16L1 (BioGRID) [PMID 30196744]; AVEN (BioGRID) [PMID 33961781]; BRD7 (BioGRID) [PMID 30940648]; CALM1 (BioGRID) [PMID 35271311]; CALM2 (BioGRID) [PMID 35271311]; CALM3 (BioGRID) [PMID 35271311]; CAND1 (IntAct/BioGRID) [PMID 21145461]; CENPA (BioGRID) [PMID 34079125]; CHD3 (BioGRID) [PMID 28977666]; CHD4 (BioGRID) [PMID 28977666]; CRLF3 (BioGRID) [PMID 33961781]; CTCFL (BioGRID) [PMID 33961781]; DDRGK1 (BioGRID) [PMID 32807901]; DDX18 (BioGRID) [PMID 26344197]; DDX23 (BioGRID) [PMID 34079125]; DDX24 (BioGRID) [PMID 26344197]; DDX56 (BioGRID) [PMID 26344197, 33961781].
DDX55 interacts with DHX36 (BioGRID) [PMID 33961781]; DIMT1 (BioGRID) [PMID 26344197]; DOT1L (BioGRID) [PMID 35850772]; DRG2 (BioGRID) [PMID 26344197]; DYNC2I1 (BioGRID) [PMID 33961781]; EFTUD2 (BioGRID) [PMID 28515276]; EIF6 (BioGRID) [PMID 34079125]; EP300 (BioGRID) [PMID 33742100]; ESR1 (IntAct/BioGRID) [PMID 31527615]; ESR2 (BioGRID) [PMID 29509190]; FBL (BioGRID) [PMID 34079125]; FGF13 (BioGRID) [PMID 33961781]; FGF8 (IntAct/BioGRID) [PMID 28514442, 33961781]; FGFBP1 (BioGRID) [PMID 33961781]; FOCAD (BioGRID) [PMID 33961781]; FOXA1 (BioGRID) [PMID 27926873]; FZR1 (BioGRID) [PMID 33306668]; GNL2 (BioGRID) [PMID 33961781]; GRSF1 (BioGRID) [PMID 32877691]; GTPBP4 (BioGRID) [PMID 26344197]; H1-4 (IntAct/BioGRID) [PMID 28514442, 33961781]; H2AC11 (BioGRID) [PMID 33961781]; H2AC13 (BioGRID) [PMID 33961781]; H2AC15 (BioGRID) [PMID 33961781]; H2AC16 (BioGRID) [PMID 33961781].
DDX55 interacts with H2AC17 (BioGRID) [PMID 33961781]; H2BC10 (IntAct/BioGRID) [PMID 25281560, 34079125]; H2BC4 (IntAct/BioGRID) [PMID 25281560, 34079125]; H2BC6 (IntAct/BioGRID) [PMID 25281560, 34079125]; H2BC7 (IntAct/BioGRID) [PMID 25281560, 34079125]; H2BC8 (IntAct/BioGRID) [PMID 25281560, 34079125]; H3-3A (BioGRID) [PMID 36089195]; H3-3B (BioGRID) [PMID 36089195]; H3C1 (BioGRID) [PMID 36089195]; H3C10 (BioGRID) [PMID 36089195]; H3C11 (BioGRID) [PMID 36089195]; H3C12 (BioGRID) [PMID 36089195]; H3C2 (BioGRID) [PMID 36089195]; H3C3 (BioGRID) [PMID 36089195]; H3C4 (BioGRID) [PMID 36089195]; H3C6 (BioGRID) [PMID 36089195]; H3C7 (BioGRID) [PMID 36089195]; H3C8 (BioGRID) [PMID 36089195]; HABP4 (BioGRID) [PMID 28695742]; HDLBP (BioGRID) [PMID 36244648]; HEXIM1 (BioGRID) [PMID 33961781]; IFI16 (BioGRID) [PMID 31665637]; KIF14 (BioGRID) [PMID 31586073]; KPNA1 (BioGRID) [PMID 33961781]; KRR1 (BioGRID) [PMID 33961781].
DDX55 interacts with KRTAP10-8 (IntAct/BioGRID) [PMID 25416956]; LENG8 (BioGRID) [PMID 33961781]; LIN28A (BioGRID) [PMID 33961781]; LIN28B (BioGRID) [PMID 33961781]; LLPH (BioGRID) [PMID 33961781]; LYN (BioGRID) [PMID 34079125]; MAFB (BioGRID) [PMID 31822558]; MAGEB2 (BioGRID) [PMID 33961781]; MAP1A (BioGRID) [PMID 33961781]; MARCO (BioGRID) [PMID 26344197]; MEN1 (BioGRID) [PMID 35850772]; MID1IP1 (BioGRID) [PMID 33961781]; MRPS11 (IntAct/BioGRID) [PMID 28514442]; MRPS17 (BioGRID) [PMID 33961781]; MRPS18B (BioGRID) [PMID 33961781]; MRPS23 (BioGRID) [PMID 33961781]; MRPS24 (BioGRID) [PMID 33961781]; MRPS25 (BioGRID) [PMID 33961781]; MRPS34 (IntAct/BioGRID) [PMID 28514442, 33961781]; MRPS6 (BioGRID) [PMID 33961781]; MTMR10 (BioGRID) [PMID 33961781]; MTMR6 (BioGRID) [PMID 33961781]; MTMR9 (BioGRID) [PMID 33961781]; MYC (BioGRID) [PMID 35013218]; MYCN (BioGRID) [PMID 35013218].
DDX55 interacts with NEIL1 (BioGRID) [PMID 33961781]; NIFK (BioGRID) [PMID 34079125]; NOL12 (IntAct/BioGRID) [PMID 26186194, 28514442, 33961781]; NOP56 (IntAct/BioGRID) [PMID 26496610, 34079125]; NPM1 (BioGRID) [PMID 35271311]; NTRK1 (BioGRID) [PMID 25921289]; NUP43 (BioGRID) [PMID 37689310]; OBSL1 (BioGRID) [PMID 31343991]; OTUD4 (BioGRID) [PMID 33961781]; PACSIN2 (BioGRID) [PMID 33961781]; PARP1 (BioGRID) [PMID 34079125]; PHKG2 (BioGRID) [PMID 33961781]; PICK1 (IntAct/BioGRID) [PMID 32296183]; PLEKHA4 (BioGRID) [PMID 31091453]; POLR1G (BioGRID) [PMID 34079125]; PRKRA (BioGRID) [PMID 33961781]; PTGES3 (BioGRID) [PMID 33961781]; PXK (BioGRID) [PMID 33961781]; RARA (BioGRID) [PMID 35271311]; RBMS2 (BioGRID) [PMID 33961781]; RBMXL1 (BioGRID) [PMID 33961781]; RC3H1 (BioGRID) [PMID 30209976]; RC3H2 (BioGRID) [PMID 30209976]; RIOK1 (BioGRID) [PMID 21081503]; RPL10 (IntAct/BioGRID) [PMID 26496610].
DDX55 interacts with RPL13 (BioGRID) [PMID 33961781]; RPL13A (BioGRID) [PMID 33961781]; RPL15 (BioGRID) [PMID 33961781]; RPL19 (BioGRID) [PMID 33961781]; RPL23 (BioGRID) [PMID 26344197]; RPL23A (BioGRID) [PMID 33961781]; RPL26L1 (BioGRID) [PMID 33961781]; RPL28 (BioGRID) [PMID 33961781]; RPL3 (BioGRID) [PMID 33961781]; RPL31 (BioGRID) [PMID 34079125]; RPL36 (BioGRID) [PMID 33961781]; RPS10 (BioGRID) [PMID 33961781]; RPS16 (BioGRID) [PMID 33961781]; RPS19 (BioGRID) [PMID 33961781]; RPS24 (BioGRID) [PMID 34079125]; RPS3 (BioGRID) [PMID 33961781]; RPS6 (IntAct/BioGRID) [PMID 29568061, 34079125]; RPS8 (BioGRID) [PMID 33961781]; RRP36 (BioGRID) [PMID 33961781]; SERBP1 (BioGRID) [PMID 28695742]; SETD4 (BioGRID) [PMID 26344197]; SIRT6 (BioGRID) [PMID 34244565]; SLFN11 (BioGRID) [PMID 33536335]; SNX3 (BioGRID) [PMID 33961781]; SRSF6 (BioGRID) [PMID 33961781].
DDX55 interacts with STAU1 (BioGRID) [PMID 30948266, 36232890]; TERF2IP (BioGRID) [PMID 34079125]; TGOLN2 (BioGRID) [PMID 35696571]; TOLLIP (BioGRID) [PMID 33545068]; TRIM67 (BioGRID) [PMID 36215168]; TUT7 (BioGRID) [PMID 33961781]; UFL1 (BioGRID) [PMID 32807901]; URB1 (BioGRID) [PMID 33961781]; UTP11 (BioGRID) [PMID 33961781]; UTP23 (BioGRID) [PMID 33961781]; WDR89 (BioGRID) [PMID 33961781]; YBX2 (BioGRID) [PMID 33961781]; ZC3H18 (BioGRID) [PMID 29298432]; ZC3H4 (BioGRID) [PMID 33961781]; ZGPAT (BioGRID) [PMID 33961781]; ZNF330 (BioGRID) [PMID 34079125]; ZNF467 (BioGRID) [PMID 33961781]; ZRANB1 (BioGRID) [PMID 35944360].